Organism: Homo sapiens
Source: Probes & Drugs

Targets (7):
- PDGFRB (platelet derived growth factor receptor beta): biochemical pActivity 6.94
- KDR (kinase insert domain receptor): inhibitor; biochemical pActivity 7.35; drug target
- SRC (SRC proto-oncogene, non-receptor tyrosine kinase): inhibitor
- FLT1 (fms related receptor tyrosine kinase 1): inhibitor; biochemical pActivity 8.4
- FLT4 (fms related receptor tyrosine kinase 4): inhibitor; biochemical pActivity 9.0
- FGFR1 (fibroblast growth factor receptor 1): inhibitor; biochemical pActivity 7.7
- PDGFRA (platelet derived growth factor receptor alpha): biochemical pActivity 5.87

Compound: Anlotinib
